GO term: phosphatase activity
Species: Candidozyma auris
Database: Gene Ontology annotations
Description: Catalysis of the hydrolysis of a phosphoric monoester, releasing a phosphate.
Identifier: GO:0016791
Synonyms: phosphoric monoester hydrolase activity
Parent terms: is a phosphoric ester hydrolase activity
Child terms with annotated genes: acid phosphatase activity (3); histidinol-phosphatase activity (1); polynucleotide 5'-phosphatase activity (1); phosphoprotein phosphatase activity (31); nucleotidase activity (4); carbohydrate phosphatase activity (1); thiamine phosphate phosphatase activity (1); acireductone synthase activity (2); inositol phosphate phosphatase activity (3); phosphatidylinositol phosphate phosphatase activity (1)
Aspect: molecular function
Evidence codes: IEA electronic annotation

Genes annotated directly: enables, IEA (29):
- B9J08_004042
- B9J08_004812
- CJI97_002410
- B9J08_000768
- CJI97_004731
- CJI97_003893
- CJI97_003156
- B9J08_000683
- B9J08_001855
- CJI97_002349
- B9J08_000504
- B9J08_004734
- B9J08_002352
- B9J08_003820
- CJI97_002846
- CJI97_004480
- B9J08_005163
- B9J08_004235
- B9J08_002791
- B9J08_004417
- CJI97_001896
- B9J08_003983
- B9J08_001489
- CJI97_000769
- B9J08_003444
- B9J08_002070
- CJI97_004676
- B9J08_004776
- CJI97_004293

Further genes annotated to more specific terms (45):
B9J08_000017, B9J08_000244, B9J08_000307, B9J08_000857, B9J08_001034, B9J08_001613, B9J08_001614, B9J08_001798, B9J08_001868, B9J08_001890, B9J08_002336, B9J08_002554, B9J08_002848, B9J08_003383, B9J08_003541, B9J08_003576, B9J08_003618, B9J08_004409, B9J08_004857, CJI97_000024, CJI97_000105, CJI97_000307, CJI97_000544, CJI97_000684, CJI97_000875,
CJI97_000998, CJI97_001054, CJI97_001115, CJI97_001308, CJI97_002261, CJI97_002305, CJI97_002459, CJI97_002516, CJI97_002529, CJI97_002904, CJI97_003518, CJI97_003569, CJI97_003649, CJI97_003691, CJI97_004003, CJI97_004595, CJI97_004894, CJI97_005247, CJI97_005505, CNA1
